Organism: Homo sapiens
Source: Alliance of Genome Resources disease annotations
Evidence codes: IDA direct assay; IMP mutant phenotype

Associated genes (10):
- VEGFA (vascular endothelial growth factor A): implicated, IMP PMID:18467665
- SALL1 (spalt like transcription factor 1): implicated, IMP PMID:18467665
- TEK (TEK receptor tyrosine kinase): implicated, IMP PMID:18467665
- SUZ12 (SUZ12 polycomb repressive complex 2 subunit): implicated, IMP PMID:18467665
- H19 (H19 imprinted maternally expressed transcript): implicated, IDA PMID:11431321
- PAX2 (paired box 2): implicated, IMP PMID:18467665
- EZH2 (enhancer of zeste 2 polycomb repressive complex 2 subunit): implicated, IMP PMID:18467665
- SIX2 (SIX homeobox 2): implicated, IMP PMID:18467665
- BMI1 (BMI1 proto-oncogene, polycomb ring finger): implicated, IMP PMID:18467665
- WT1 (WT1 transcription factor): implicated, IMP PMID:18467665

Disease: renal Wilms' tumor
Identifier: DOID:5176
Synonyms: kidney Wilms tumor; nonanaplastic renal Wilm's tumor; nonanaplastic renal Wilm's tumour; nonanaplastic renal Wilms tumor; renal Wilms' tumour
Parent terms: is a nephroblastoma
